Organism: Bos taurus
Source: Gene Ontology annotations
Aspect: biological process
Evidence codes: ISS sequence or structural similarity

Genes annotated directly (1):
- SLC38A5 (solute carrier family 38 member 5): involved in, ISS

GO term: amino acid export across plasma membrane
The directed movement of amino acids from inside of a cell, across the plasma membrane and into the extracellular region.
Identifier: GO:0032973
Synonyms: amino acid efflux
Parent terms: is a amino acid transmembrane transport; is a export across plasma membrane
